Phenyl fentanyl (hydrochloride)
Homo sapiens, Probes & Drugs

Targets (5):
- ADRA1A (adrenoceptor alpha 1A): biochemical pActivity 6.12
- ADRA1B (adrenoceptor alpha 1B): biochemical pActivity 6.96
- OPRD1 (opioid receptor delta 1): biochemical pActivity 5.29
- OPRK1 (opioid receptor kappa 1): biochemical pActivity 5.3
- OPRM1 (opioid receptor mu 1): biochemical pActivity 8.06; cellular pActivity 5.04
